Organism: Dictyostelium discoideum
Source: Gene Ontology annotations
Aspect: cellular component
Evidence codes: IEA electronic annotation

Genes annotated directly: part of, IEA (4):
- vatA (vacuolar H+-ATPase A subunit)
- vatB (vacuolar H+ ATPase B subunit)
- vatC (H(+)-transporting ATPase)
- vatF (vacuolar H+ ATPase F subunit)

Further genes annotated to more specific terms (3):
- DDB_G0277971 (vacuolar ATP synthase subunit G)
- vatE (vacuolar H+-ATPase E subunit)
- vatH (vacuolar ATP synthase subunit H)

GO term: proton-transporting V-type ATPase, V1 domain
A protein complex that forms part of a proton-transporting V-type ATPase and catalyzes ATP hydrolysis. The V1 complex consists of: (1) a globular headpiece with three alternating copies of subunits A and B that form a ring, (2) a central rotational stalk composed of single copies of subunits D and F, and (3) a peripheral stalk made of subunits C, E, G and H. Subunits A and B mediate the hydrolysis of ATP at three reaction sites associated with subunit A.
Identifier: GO:0033180
Parent terms: is a proton-transporting two-sector ATPase complex, catalytic domain; part of proton-transporting V-type ATPase complex
Child terms with annotated genes: vacuolar proton-transporting V-type ATPase, V1 domain (6)
